# protein complex involved in cell adhesion

Organism: Macaca mulatta
Source: Gene Ontology annotations
Aspect: cellular component
Evidence codes: IBA biological aspect of ancestor; IEA electronic annotation

Any protein complex that is capable of carrying out some part of the process of cell adhesion to the cell matrix or to another cell.

Genes annotated directly (1):
- JAM3 (junctional adhesion molecule 3): part of, IBA; IEA

Genes annotated directly: part of, IEA (4):
CD28, CTLA4, CD80, JAM2

Further genes annotated to more specific terms (40):
ITGA11, ITGAL, EMILIN2, EMILIN3, ITGAM, ITGA4, ITGA2, ITGA2B, ITGB4, ITGAV, ITGB3, TNR, MMRN1, VTN, ITGA3, ITGBL1, ITGB7, ITGA10, ITGA7, NCBP3, TNN, PLAUR, ITGAE, ITGB2, TNC,
TNXB, ITGA5, ITGB6, ITGB5, PLAU, ITGA8, ITGAD, ITGA9, COL17A1, F6PXT8, ITGB1, ITGA1, ITGB8, EMILIN1, ITGA6

Identifier: GO:0098636
Parent terms: is a protein-containing complex
Child terms with annotated genes: integrin complex (28); protein complex involved in cell-matrix adhesion (13)
